Gene set: Magnesium
Species: Homo sapiens
Database: Harmonizome dataset CTD Gene-Chemical Interactions
Link: http://ctdbase.org/detail.go?type=chem&acc=D008274
Set type: chemical
Association: gene-chemical associations by manual literature curation
Measurement: association by literature curation

Genes (47):
ABCB1 ABCC6 ADCY5 ALDH1A1 ALDH2 ANXA1 ATP7B BGLAP C3 CALCA CASR CERK CFB CFD COL1A1 COL1A2 DNMT1 GRIN2B HTR1A IBSP IL1B INS INSR ITGA5 ITGB1
ITIH1 ITIH2 KLK1 KLK8 MARCO NUDT9 OPRD1 OPRK1 OPRM1 PRKCD PRL PRLR PTK2 SHC1 SLC12A4 SPARC SPP1 THBS1 TNF TNFAIP6 TRPM7 UROD
